Pathway: Removal of the Flap Intermediate from the C-strand
Species: Rattus norvegicus
Database: Reactome, Enrichment Map gene sets
Identifier: R-RNO-174437.1
Note: members projected from human orthologs

Genes (17):
- Terf2ip (TERF2 interacting protein)
- Rpa1 (replication protein A1)
- Pold2 (DNA polymerase delta 2, accessory subunit)
- Terf1 (telomeric repeat binding factor 1)
- Terf2 (telomeric repeat binding factor 2)
- Rpa2 (replication protein A2)
- Tinf2 (TERF1 interacting nuclear factor 2)
- Pold4 (DNA polymerase delta 4, accessory subunit)
- Pot1 (protection of telomeres 1)
- Dna2 (DNA replication helicase/nuclease 2)
- Rpa3 (replication protein A3)
- Pold1 (DNA polymerase delta 1, catalytic subunit)
- Wrn (WRN RecQ like helicase)
- Pold3 (DNA polymerase delta 3, accessory subunit)
- Acd (ACD, shelterin complex subunit and telomerase recruitment factor)
- Pcna (proliferating cell nuclear antigen)
- Fen1 (flap structure-specific endonuclease 1)
